GOBP_REGULATION_OF_LONG_TERM_SYNAPTIC_DEPRESSION
Homo sapiens, MSigDB 2026.2.Hs, GO biological process

regulation of long-term synaptic depression

Exact source: GO:1900452

Members (17):
- ADCY8 (adenylate cyclase 8)
- AGER (advanced glycosylation end-product specific receptor)
- APP (amyloid beta precursor protein)
- ARC (activity regulated cytoskeleton associated protein)
- CALM1 (calmodulin 1)
- CBLN1 (cerebellin 1 precursor)
- FMR1 (fragile X messenger ribonucleoprotein 1)
- GRID2 (glutamate ionotropic receptor delta type subunit 2)
- GRM5 (glutamate metabotropic receptor 5)
- IQSEC2 (IQ motif and Sec7 domain ArfGEF 2)
- KCNB1 (potassium voltage-gated channel subfamily B member 1)
- LILRB2 (leukocyte immunoglobulin like receptor B2)
- LRRC7 (leucine rich repeat containing 7)
- MAPT (microtubule associated protein tau)
- PENK (proenkephalin)
- SHANK3 (SH3 and multiple ankyrin repeat domains 3)
- STAU2 (staufen double-stranded RNA binding protein 2)
